Organism: Mus musculus
Source: miEAA, GO Annotations indirect mature

microRNAs (1):
mmu-miR-34b-5p

microRNA set: regulation of phosphatidylserine metabolic process (GO:0150178)
